SNU-387
Homo sapiens, Harmonizome dataset COSMIC Cell Line Gene Mutation Profiles

Set type: cell line
Association: gene-cell line associations by mutation of gene in cell line
Measurement: gene mutation by data aggregation

Genes (479):
AADACL3, AARSD1, ABCD2, ABCG5, ADAMTSL2, ADCY2, ADGRB1, ADGRG6, ADNP, AGAP1, AIF1, AIFM3, AK7, AKAP4, ANAPC2, ANAPC5, ANKRD36, ANKRD36C, ANTXR1, ANXA6, APBA1, APOBEC3B, APOH, ARHGAP22, ARHGDIB,
ARID5B, ATF2, ATG5, ATP10B, ATP5MC3, ATP6V1D, ATXN3, B4GALT6, BACH2, BBX, BCAM, BOC, BOLA1, BPTF, BRF1, BRI3BP, BST2, BTBD7, C2CD3, CACNA1I, CACNA1S, CACNA2D4, CARNS1, CASR, CAT,
CBLB, CCAR2, CCDC14, CCDC160, CCDC163, CCDC191, CCDC74B, CCDC93, CCN4, CCNF, CD109, CD22, CD248, CD40, CDC42BPB, CDK18, CDK20, CEMIP2, CEP170B, CEP350, CFAP46, CFI, CHID1, CHORDC1, CIAO1,
CILK1, CIT, CLASP1, CLSPN, CNNM2, CNOT3, CNTN1, COMMD8, COPB2, COX15, COX4I1, CPAP, CPS1, CRMP1, CSMD1, CSRP1, CST8, CTNNA2, CTSK, CYP2W1, CYP4A22, CYTH2, DBF4, DCAF6, DCAKD,
DCX, DDX12P, DENND11, DENND3, DHX16, DLX2, DMD, DMXL1, DNAH10, DNAH11, DNAH7, DNAH9, DNAJB13, DOT1L, DRC1, DROSHA, DTX3, DYNC2LI1, E2F1, EEF1DP1, EGFR, EIF4G1, ELAVL3, ELOA3DP, ELP1,
ENDOV, ENOX2, ENTREP1, EP300, ERBB3, ERF, EXD1, EXOC7, FAHD2A, FAM185A, FANCC, FAT4, FBXO30, FCAMR, FER1L5, FERMT1, FGD2, FGFRL1, FGL1, FHOD3, FOXN1, FOXN2, FTH1P19, FXR1, FYB1,
GAGE2D, GALNT14, GALT, GBP5, GDF10, GIN1, GJA1, GLI3, GOLGA3, GOLGA6C, GOLGA8IP, GP5, GPR20, GRB10, GRID1, GRM4, H1-3, H1-6, H2BC8, HAAO, HDGF, HEPACAM2, HERC2, HFM1, HGF,
HLA-DQA1, HMX2, HS1BP3, HSDL2, HSPA1B, IDE, IDH3B, IGSF3, IKBKB, IL17REL, IL32, INPP4A, INTS1, IRS2, ISL2, ITGA3, ITPR3, JMJD1C, KBTBD3, KCNAB3, KCNG4, KCNJ12, KCNU1, KIAA0825, KIAA1210,
KIF1A, KLHDC2, KRT1, KRT73, KRT74, KRT82, KRTAP5-2, KTN1, LAMA5, LAMC2, LCMT1, LDLRAP1, LILRA4, LRCH2, LRIG1, LRP2, LRRC63, LRRN4, LRSAM1, LTB4R2, LY96, MAF1, MAN1A2, MAP1S, MAP3K21,
MAST4, MB21D2, MCCC2, MCM3AP, MCM5, MCRS1, MDN1, MED26, MGAM, MICU3, MIOX, MME, MOGS, MON2, MPP3, MROH1, MSL2, MTF2, MTO1, MUC12, MUC16, MUC17, MUC4, MYADM, MYLK,
MYO16, MYO1B, MYOD1, MYOM2, MZF1, NAPSA, NAV3, NBPF10, NBPF6, NCCRP1, NDST1, NEFH, NEFM, NEK8, NEMF, NEUROD4, NFAT5, NFE2L1, NFE2L3, NFRKB, NHS, NOTCH1, NPEPL1, NPHP1, NPR1,
NR2C1, NRAS, NRG2, NSUN6, NT5C1B, OAS3, OBSCN, OPTN, OR10X1, OR14J1, OR2AT4, OR2T6, OR8I2, OTOF, OTUD7B, OTULINL, PAGE1, PAPPA2, PARD3B, PARPBP, PCDHA7, PCDHGB3, PCDHGC4, PCSK5, PCYOX1,
PDE1C, PDE4DIP, PDYN, PENK, PEX5L, PFKFB3, PGBD2, PHC3, PHF3, PHLDB1, PHLDB2, PIK3CA, PIK3R4, PINX1, PKD1, PKD2L1, PKHD1, PKN2, PLA2G3, PLEKHA6, PLEKHG3, PLXNA1, PLXNC1, PNMA8B, POLA1,
POLDIP3, POLL, POLR3B, POU2F1, PPARGC1A, PREX1, PRICKLE3, PRKCH, PRPF6, PRR14L, PRR16, PTCHD1, PTGES3L-AARSD1, PTGFR, PTPN21, PURG, PXN, PYHIN1, PZP, RAPGEF3, RAPGEF4, RARG, RBFOX1, RBM11, RBSN,
RCAN3, RELT, REST, RET, REV1, RGL4, RGS22, RGS7, RIPOR3, RMND5A, RNF144B, RNF149, RNF213, ROS1, RPGRIP1L, RPRD1A, RPTN, RSPO4, RTL1, RYR3, SAMD9, SCARB1, SELENOP, SH2D3C, SHANK2,
SHLD2, SIMC1, SIPA1, SLC25A14, SLC26A1, SLC26A5, SLC35D3, SLIT1, SMUG1, SNRNP200, SNRPD3, SNX8, SON, SPIRE1, SRGAP1, SRSF5, SSTR3, STAG3, STYXL2, SUN1, SUPT16H, SYNGAP1, SYT2, TBCD, TCP10L3,
TCP11L2, TDP2, TECPR2, TEX15, TEX2, TGFBRAP1, THAP12, TLK2, TLR1, TMEM183A, TMEM184A, TMEM229B, TMEM91, TMEM92, TNIK, TNIP1, TNPO3, TOR3A, TP53, TRIM67, TRIM7, TRIM9, TRIOBP, TRPM6, TRPV3,
TRPV4, TRRAP, TSPAN13, TSPAN18, TSPYL6, TTC3, TTN, UBR2, UGT2B10, ULBP1, ULK4, UMOD, UNC80, URB2, USP34, USP54, USP9X, UTP20, UTRN, VWF, WARS1, WASHC4, WDFY4, WNK1, WNT11,
XIAP, YEATS2, ZAP70, ZBTB7A, ZC3H3, ZDHHC11B, ZFHX4, ZFP64, ZFTRAF1, ZNF143, ZNF175, ZNF230, ZNF251, ZNF268, ZNF341, ZNF446, ZNF568, ZNF569, ZNF573, ZNF605, ZNF618, ZNF628, ZNF655, ZNF707, ZNF749,
ZNF793, ZNF804B, ZNRF3, ZSCAN10
